# deafness, dystonia, and cerebral hypomyelination

Organism: Mus musculus
Source: Alliance of Genome Resources disease annotations
Evidence codes: IEA electronic annotation

A syndrome characterized by motor and intellectual disabilities, dystonia, sensorineural deafness, white-matter changes and disorganization of the Golgi apparatus that has material basis in heterozygous mutation in the BCAP31 gene on chromosome Xq28.

Associated genes (1):
- Bcap31 (B cell receptor associated protein 31): implicated via orthology, IEA based on BCAP31 (Hsa)

Identifier: DOID:0112123
Synonyms: BCAP31-related condition; contiguous Abcd1/Dxs1375e deletion syndrome; DDCH; severe motor and intellectual disabilities-sensorineural deafness-dystonia syndrome; severe motor and intellectual disabilities-sensorineural hearing loss-dystonia syndrome
Parent terms: is a X-linked dominant disease; is a chromosomal disease; is a syndrome; is a Multiple Abnormalities
